# syncytium formation by cell-cell fusion

Organism: Rattus norvegicus
Source: Gene Ontology annotations
Aspect: biological process
Evidence codes: IBA biological aspect of ancestor; IEA electronic annotation; IMP mutant phenotype; ISO sequence orthology; ISS sequence or structural similarity

The formation of a syncytium, a mass of cytoplasm containing several nuclei enclosed within a single plasma membrane, by the fusion of the plasma membranes of two or more individual cells.

Genes annotated directly (5):
- Ccng1 (cyclin G1): involved in, IMP PMID:9244236
- Ervfrd-1 (endogenous retrovirus group FRD member 1, envelope): acts upstream of or within, ISO | involved in, IBA; ISO
- Izumo1 (izumo sperm-oocyte fusion 1): involved in, ISS; ISO
- Synb (syncytin b): involved in, IBA; IEA
- Vash2 (vasohibin 2): acts upstream of or within, ISO

Further genes annotated to more specific terms (36):
Adamts15 Adamts5 Adgrb3 Cacna1s Capn2 Casp1 Cast Cav3 Cd109 Cd44 Cd81 Cd9 Cdon Dcstamp Dock2 Dock5 Dyrk1b Fer1l5 Gsk3b Igfn1 Ins2 Itgb1 Myh9 Mymk Mymx
Myod1 Neo1 Nphs1 Pitx2 Plekho1 Ptgfrn Sbno2 Sh3pxd2a Tanc1 Tcta Wnt1

Identifier: GO:0000768
Synonyms: syncytium formation by plasma membrane fusion
Parent terms: is a cell-cell fusion
Child terms with annotated genes: myoblast fusion (31); macrophage fusion (2); osteoclast fusion (6)
